GO term: regulation of mitotic spindle elongation
Species: Candida tropicalis MYA-3404
Database: Gene Ontology annotations
Description: Any process that modulates the frequency, rate or extent of the cell cycle process in which the distance is lengthened between poles of the mitotic spindle.
Identifier: GO:0032888
Parent terms: is a regulation of spindle elongation; part of regulation of mitotic sister chromatid segregation
Regulates: regulates mitotic spindle elongation
Aspect: biological process
Evidence codes: IEA electronic annotation

Genes annotated directly (2):
- CTRG_05256 (uncharacterized protein): acts upstream of or within, IEA
- ESP1 (separase): acts upstream of or within, IEA
